Organism: Homo sapiens
Source: miEAA, miRWalk GO mature

microRNAs (29):
hsa-let-7b-5p hsa-let-7e-5p hsa-miR-1-3p hsa-miR-10a-5p hsa-miR-124-3p hsa-miR-1296-5p hsa-miR-1301-3p hsa-miR-149-5p hsa-miR-16-5p hsa-miR-21-5p hsa-miR-26b-5p hsa-miR-30d-5p hsa-miR-320a-3p hsa-miR-324-5p hsa-miR-331-3p hsa-miR-339-5p hsa-miR-34a-5p hsa-miR-374a-3p hsa-miR-378a-5p hsa-miR-423-3p hsa-miR-423-5p hsa-miR-484 hsa-miR-615-3p hsa-miR-7-5p hsa-miR-744-5p
hsa-miR-769-3p hsa-miR-92a-3p hsa-miR-98-5p hsa-miR-99a-3p

microRNA set: GO0006386 termination of rna polymerase iii transcription
